Autoimmune thyroid disease (AITD)
Homo sapiens, DisGeNET, all sources

UMLS: C3840565
Class: Disease or Syndrome

Score 0.1 to 0.3 (4):
CTLA4, TG, TSHR, HT

Score below 0.1, mostly text-mined (129):
- TPO (thyroid peroxidase)
- HLA-DRB1 (major histocompatibility complex, class II, DR beta 1)
- FOXP3 (forkhead box P3)
- RBM45 (RNA binding motif protein 45)
- HLA-DQA1 (major histocompatibility complex, class II, DQ alpha 1)
- PTPN22 (protein tyrosine phosphatase non-receptor type 22)
- LINC01193 (long independently transcribed non-coding RNA 1193)
- HLA-DPB1 (major histocompatibility complex, class II, DP beta 1)
- IL2RA (interleukin 2 receptor subunit alpha)
- IL6 (interleukin 6)
- IL10 (interleukin 10)
- IL17A (interleukin 17A)
- MBL2 (mannose binding lectin 2)
- VDR (vitamin D receptor)
- BLK (BLK proto-oncogene, Src family tyrosine kinase)
- HLA-DQB1 (major histocompatibility complex, class II, DQ beta 1)
- IL18 (interleukin 18)
- ISG20 (interferon stimulated exonuclease gene 20)
- SLC26A4 (solute carrier family 26 member 4)
- STAT3 (signal transducer and activator of transcription 3)
- THRB (thyroid hormone receptor beta)
- TNF (tumor necrosis factor)
- IL22 (interleukin 22)
- UBASH3A (ubiquitin associated and SH3 domain containing A)
- ZFAT (zinc finger and AT-hook domain containing)
- IL21 (interleukin 21)
- HAVCR2 (hepatitis A virus cellular receptor 2)
- FCRL3 (Fc receptor like 3)
- IL23R (interleukin 23 receptor)
- FASLG (Fas ligand)
- BCL2 (BCL2 apoptosis regulator)
- CD68 (CD68 molecule)
- CDKN2A (cyclin dependent kinase inhibitor 2A)
- CLDN7 (claudin 7)
- DNASE1 (deoxyribonuclease 1)
- ERBB3 (erb-b2 receptor tyrosine kinase 3)
- FABP5 (fatty acid binding protein 5)
- GPC5 (glypican 5)
- FLNB (filamin B)
- GAD1 (glutamate decarboxylase 1)
- GLUL (glutamate-ammonia ligase)
- GNAO1 (G protein subunit alpha o1)
- GPX4 (glutathione peroxidase 4)
- HLA-A (major histocompatibility complex, class I, A)
- HLA-B (major histocompatibility complex, class I, B)
- HLA-DOA (major histocompatibility complex, class II, DO alpha)
- HLA-DQB2 (major histocompatibility complex, class II, DQ beta 2)
- ICAM1 (intercellular adhesion molecule 1)
- IRF8 (interferon regulatory factor 8)
- CXCL8 (C-X-C motif chemokine ligand 8)
- IL9 (interleukin 9)
- IL12B (interleukin 12B)
- IL13 (interleukin 13)
- IL16 (interleukin 16)
- INS (insulin)
- RPSA (ribosomal protein SA)
- LGALS1 (galectin 1)
- LGALS9 (galectin 9)
- CXCL9 (C-X-C motif chemokine ligand 9)
- ABCC1 (ATP binding cassette subfamily C member 1 (ABCC1 blood group))
- PCYT1A (phosphate cytidylyltransferase 1A, choline)
- PDE4B (phosphodiesterase 4B)
- PIP (prolactin induced protein)
- MAPK1 (mitogen-activated protein kinase 1)
- PSMD7 (proteasome 26S subunit, non-ATPase 7)
- PTCH1 (patched 1)
- PTGDS (prostaglandin D2 synthase)
- S100A4 (S100 calcium binding protein A4)
- CCL2 (C-C motif chemokine ligand 2)
- CCL17 (C-C motif chemokine ligand 17)
- CXCL12 (C-X-C motif chemokine ligand 12)
- SELENOP (selenoprotein P)
- SLAMF1 (signaling lymphocytic activation molecule family member 1)
- SPP1 (secreted phosphoprotein 1)
- STAT4 (signal transducer and activator of transcription 4)
- STAT6 (signal transducer and activator of transcription 6)
- SERPINA7 (serpin family A member 7)
- TGFB1 (transforming growth factor beta 1)
- TNFAIP3 (TNF alpha induced protein 3)
- TNFRSF1A (TNF receptor superfamily member 1A)
- TNFRSF1B (TNF receptor superfamily member 1B)
- TP73 (tumor protein p73)
- TRAF1 (TNF receptor associated factor 1)
- VEGFA (vascular endothelial growth factor A)
- TP63 (tumor protein p63)
- SOCS1 (suppressor of cytokine signaling 1)
- TNFRSF25 (TNF receptor superfamily member 25)
- TNFSF10 (TNF superfamily member 10)
- TNFRSF18 (TNF receptor superfamily member 18)
- CLDN1 (claudin 1)
- ARHGEF2 (Rho/Rac guanine nucleotide exchange factor 2)
- RABEPK (Rab9 effector protein with kelch motifs)
- LANCL1 (LanC like glutathione S-transferase 1)
- CD226 (CD226 molecule)
- EBNA1BP2 (EBNA1 binding protein 2)
- PTGDR2 (prostaglandin D2 receptor 2)
- CLEC16A (C-type lectin domain containing 16A)
- DICER1 (dicer 1, ribonuclease III)
- SIRT1 (sirtuin 1)
- ACOT11 (acyl-CoA thioesterase 11)
- AGO1 (argonaute RISC component 1)
- IL37 (interleukin 37)
- FLVCR1 (FLVCR choline and heme transporter 1)
- DROSHA (drosha ribonuclease III)
- IL21R (interleukin 21 receptor)
- TNFRSF12A (TNF receptor superfamily member 12A)
- ERAP1 (endoplasmic reticulum aminopeptidase 1)
- TMEM39A (transmembrane protein 39A)
- MYDGF (myeloid derived growth factor)
- LXN (latexin)
- BACH2 (BACH transcriptional regulator 2)
- IL25 (interleukin 25)
- MARCKSL1 (MARCKS like 1)
- WLS (Wnt ligand secretion mediator)
- TLR10 (toll like receptor 10)
- ARHGAP24 (Rho GTPase activating protein 24)
- SCGB3A2 (secretoglobin family 3A member 2)
- ASB11 (ankyrin repeat and SOCS box containing 11)
- NUDT10 (nudix hydrolase 10)
- ARMH1 (armadillo like helical domain containing 1)
- SUMO4 (small ubiquitin like modifier 4)
- AITD1 (Autoimmune thyroid disease, susceptibility to, 1)
- MIR106A (microRNA 106a)
- MIR223 (microRNA 223)
- MIR27A (microRNA 27a)
- MIR98 (microRNA 98)
- CERNA3 (competing endogenous lncRNA 3 for miR-645)
- H3P28 (H3 histone pseudogene 28)
- H3P10 (H3 histone pseudogene 10)
